Organism: Mus musculus
Source: miEAA, miRBase Seed family mature

microRNAs (1):
mmu-miR-7009-5p

microRNA set: UGGGGUC
